Disease: Brooke-Spiegler syndrome
Species: Homo sapiens
Database: DisGeNET, curated associations
UMLS: C1857941
Class: Disease or Syndrome

Associated genes (4):
- CYLD (CYLD lysine 63 deubiquitinase): score 0.80; CLINGEN, CTD, UNIPROT; 13 papers
- GP1BA (glycoprotein Ib platelet subunit alpha): score 0.31; GENOMICS_ENGLAND; 1 papers
- GP1BB (glycoprotein Ib platelet subunit beta): score 0.30; GENOMICS_ENGLAND; 1 papers
- GP9 (glycoprotein IX platelet): score 0.30; GENOMICS_ENGLAND; 1 papers
